Phenotype: Congenital sensorineural hearing impairment
Species: Homo sapiens
Database: Human Phenotype Ontology gene annotations
Description: A type of hearing impairment caused by an abnormal functionality of the cochlear nerve with congenital onset.
Identifier: HP:0008527
Synonyms: Bilateral congenital sensorineural deafness; Congenital neurosensory deafness; Congenital perceptive deafness; Congenital sensorineural deafness; Congenital sensorineural hearing loss; Hearing loss, congenital sensorineural
Parent terms: is a Sensorineural hearing impairment

Genes with this phenotype in their diseases (60):
- ADGRV1 (adhesion G protein-coupled receptor V1): Usher syndrome type 2C (OMIM:605472)
- CHD7 (chromodomain helicase DNA binding protein 7): Normosmic congenital hypogonadotropic hypogonadism (ORPHA:432, occasional)
- COL25A1 (collagen type XXV alpha 1 chain): Congenital fibrosis of extraocular muscles (ORPHA:45358, occasional)
- COX16 (cytochrome c oxidase assembly factor COX16): mitochondrial complex IV deficiency, nuclear type 22 (OMIM:619355, 1/2)
- DUSP6 (dual specificity phosphatase 6): Normosmic congenital hypogonadotropic hypogonadism (ORPHA:432, occasional)
- EBF3 (EBF transcription factor 3): Distal deletion 10q syndrome (ORPHA:96148, occasional)
- EMX2 (empty spiracles homeobox 2): Normosmic congenital hypogonadotropic hypogonadism (ORPHA:432, occasional)
- ESRP1 (epithelial splicing regulatory protein 1): hearing loss, autosomal recessive 109 (OMIM:618013, 2/2)
- FGF17 (fibroblast growth factor 17): Normosmic congenital hypogonadotropic hypogonadism (ORPHA:432, occasional)
- FGF8 (fibroblast growth factor 8): Normosmic congenital hypogonadotropic hypogonadism (ORPHA:432, occasional)
- FGFR1 (fibroblast growth factor receptor 1): Normosmic congenital hypogonadotropic hypogonadism (ORPHA:432, occasional)
- FKBP14 (FKBP prolyl isomerase 14): Kyphoscoliotic Ehlers-Danlos syndrome due to FKBP22 deficiency (ORPHA:300179, very frequent)
- FOXI1 (forkhead box I1): Pendred syndrome (OMIM:274600, 15/15)
- GJB2 (gap junction protein beta 2): Knuckle pads-leukonychia-sensorineural deafness-palmoplantar hyperkeratosis syndrome (ORPHA:2698, very frequent)
- GNRH1 (gonadotropin releasing hormone 1): Normosmic congenital hypogonadotropic hypogonadism (ORPHA:432, occasional)
- GNRHR (gonadotropin releasing hormone receptor): Normosmic congenital hypogonadotropic hypogonadism (ORPHA:432, occasional)
- GPSM2 (G protein signaling modulator 2): Chudley-McCullough syndrome (ORPHA:314597, obligate)
- GREB1L (GREB1 like retinoic acid receptor coactivator): hearing loss, autosomal dominant 80 (OMIM:619274, 2/2)
- HS6ST1 (heparan sulfate 6-O-sulfotransferase 1): Normosmic congenital hypogonadotropic hypogonadism (ORPHA:432, occasional)
- IGF1 (insulin like growth factor 1): Growth delay due to insulin-like growth factor type 1 deficiency (ORPHA:73272, very frequent)
- KARS1 (lysyl-tRNA synthetase 1): leukoencephalopathy, progressive, infantile-onset, with or without deafness (OMIM:619147, 7/7)
- KCNE1 (potassium voltage-gated channel subfamily E regulatory subunit 1): Jervell and Lange-Nielsen syndrome 2 (OMIM:612347, 1/1)
- KCNJ10 (potassium inwardly rectifying channel subfamily J member 10): Pendred syndrome (OMIM:274600, 15/15)
- KCNQ1 (potassium voltage-gated channel subfamily Q member 1): Jervell and Lange-Nielsen syndrome 1 (OMIM:220400, 9/9)
- KIF21A (kinesin family member 21A): Congenital fibrosis of extraocular muscles (ORPHA:45358, occasional)
- KISS1 (KiSS-1 metastasis suppressor): Normosmic congenital hypogonadotropic hypogonadism (ORPHA:432, occasional)
- KISS1R (KISS1 receptor): Normosmic congenital hypogonadotropic hypogonadism (ORPHA:432, occasional)
- KITLG (KIT ligand): Waardenburg syndrome 2F (OMIM:619947, 1/1)
- KYNU (kynureninase): Hydroxykynureninuria (ORPHA:79155, frequent)
- LRTOMT (leucine rich transmembrane and O-methyltransferase domain containing): autosomal recessive nonsyndromic hearing loss 63 (OMIM:611451)
- MAP3K7 (mitogen-activated protein kinase kinase kinase 7): cardiospondylocarpofacial syndrome (OMIM:157800, 5/5)
- MITF (melanocyte inducing transcription factor): Tietz syndrome (OMIM:103500, 11/11); coloboma, osteopetrosis, microphthalmia, macrocephaly, albinism, and deafness (OMIM:617306, 1/2)
- MRPS7 (mitochondrial ribosomal protein S7): combined oxidative phosphorylation deficiency 34 (OMIM:617872, 2/2)
- NHLH2 (nescient helix-loop-helix 2): Normosmic congenital hypogonadotropic hypogonadism (ORPHA:432, occasional)
- NSMF (NMDA receptor synaptonuclear signaling and neuronal migration factor): Normosmic congenital hypogonadotropic hypogonadism (ORPHA:432, occasional)
- PAX3 (paired box 3): Waardenburg syndrome type 1 (ORPHA:894, very frequent); Waardenburg syndrome type 1 (OMIM:193500, 1/3)
- PCDH15 (protocadherin related 15): Usher syndrome type 1F (OMIM:602083, 15/15)
- PDZD7 (PDZ domain containing 7): Usher syndrome type 2A (OMIM:276901); Usher syndrome type 2C (OMIM:605472)
- PHOX2A (paired like homeobox 2A): Congenital fibrosis of extraocular muscles (ORPHA:45358, occasional)
- POU3F4 (POU class 3 homeobox 4): X-linked mixed hearing loss with perilymphatic gusher (OMIM:304400, 3/8)
- PROK2 (prokineticin 2): Normosmic congenital hypogonadotropic hypogonadism (ORPHA:432, occasional)
- PROKR2 (prokineticin receptor 2): Normosmic congenital hypogonadotropic hypogonadism (ORPHA:432, occasional)
- PRPH2 (peripherin 2): Retinitis punctata albescens (ORPHA:52427, occasional)
- PRPS1 (phosphoribosyl pyrophosphate synthetase 1): Lethal ataxia with deafness and optic atrophy (ORPHA:1187, very frequent)
- RAC1 (Rac family small GTPase 1): Microcephaly-corpus callosum and cerebellar vermis hypoplasia-facial dysmorphism-intellectual disability syndrome (ORPHA:500159, occasional)
- RDH5 (retinol dehydrogenase 5): Retinitis punctata albescens (ORPHA:52427, occasional)
- RHO (rhodopsin): Retinitis punctata albescens (ORPHA:52427, occasional)
- RLBP1 (retinaldehyde binding protein 1): Retinitis punctata albescens (ORPHA:52427, occasional)
- ROR1 (ROR family WNT receptor 1): hearing loss, autosomal recessive 108 (OMIM:617654, 2/2)
- SLC26A4 (solute carrier family 26 member 4): Pendred syndrome (OMIM:274600, 15/15)
- SPRY4 (sprouty RTK signaling antagonist 4): Normosmic congenital hypogonadotropic hypogonadism (ORPHA:432, occasional)
- TAC3 (tachykinin precursor 3): Normosmic congenital hypogonadotropic hypogonadism (ORPHA:432, occasional)
- TACR3 (tachykinin receptor 3): Normosmic congenital hypogonadotropic hypogonadism (ORPHA:432, occasional)
- TUBA1A (tubulin alpha 1a): Congenital fibrosis of extraocular muscles (ORPHA:45358, occasional)
- TUBB2B (tubulin beta 2B class IIb): Congenital fibrosis of extraocular muscles (ORPHA:45358, occasional)
- TUBB3 (tubulin beta 3 class III): Congenital fibrosis of extraocular muscles (ORPHA:45358, occasional)
- USH1C (USH1 protein network component harmonin): Usher syndrome type 1C (OMIM:276904)
- USH2A (usherin): Usher syndrome type 2A (OMIM:276901)
- WDR11 (WD repeat domain 11): Normosmic congenital hypogonadotropic hypogonadism (ORPHA:432, occasional)
- WFS1 (wolframin ER transmembrane glycoprotein): Wolfram-like syndrome (ORPHA:411590, frequent)
